Organism: Macaca mulatta
Source: Gene Ontology annotations
Aspect: biological process
Evidence codes: IBA biological aspect of ancestor; IEA electronic annotation; ISS sequence or structural similarity

Genes annotated directly (4):
- FOXE3 (forkhead box E3): involved in, IEA
- MED1 (mediator complex subunit 1): involved in, IEA; ISS
- PROX1 (prospero homeobox 1): involved in, IEA
- SIX3 (SIX homeobox 3): involved in, IEA

Genes annotated directly: involved in, IBA (17):
ARL6, CRYAA, CRYBA1, CRYBA2, CRYBA4, CRYBB1, CRYBB2, CRYBB3, CRYGA, CRYGB, CRYGC, CRYGD, CRYGN, CRYGS, LIM2, LOC711450, NHS

Further genes annotated to more specific terms (13):
BFSP1, PROX2, EPHA2, ATF4, TMOD1, LCTL, HIPK1, HIPK2, SOX11, PLAAT3, TDRD7, NF2, MAF

GO term: lens development in camera-type eye
The process whose specific outcome is the progression of the lens over time, from its formation to the mature structure. The lens is a transparent structure in the eye through which light is focused onto the retina. An example of this process is found in Mus musculus.
Identifier: GO:0002088
Synonyms: lens development; lens development in camera-style eye
Parent terms: is a animal gross anatomical part developmental process; part of camera-type eye development
Child terms with annotated genes: lens morphogenesis in camera-type eye (9); lens fiber cell differentiation (11)
